Organism: Schizosaccharomyces pombe
Source: PomBase single-locus phenotype annotations

Genes whose perturbation gives this phenotype (1):
- shk1 (PAK-like kinase Shk1): shk1delta (deletion, microscopy) PMID:12764130

Phenotype: inviable after spore germination, single cell division, multiseptate cell
A phenotype in which a spore germinates to produce a cell that undergoes a single round of cell division to produce daughter cells that have two or more septa apiece, which then die.
Identifier: FYPO:0005855
Synonyms: inviable following spore germination, single cell division, multiseptate cell; inviable germinated spore, single cell division, multiseptate cell; lethal after spore germination, single cell division, multiseptate cell
Parent terms: is a multiseptate vegetative cell; is a inviable after spore germination, single cell division
